Cyanoramphus forbesi: curated Gene Ontology annotations
Source: UniProt-GOA
Evidence codes: ISS sequence or structural similarity

mitochondrial inner membrane (cellular component, GO:0005743)
- MT-CYB (Cytochrome b): located in, ISS
